Organism: Macaca mulatta
Source: Gene Ontology annotations
Aspect: molecular function
Evidence codes: IEA electronic annotation

Genes annotated directly (1):
- SLC6A8 (solute carrier family 6 member 8): enables, IEA

GO term: creatine:sodium symporter activity
Enables the transfer of a solute or solutes from one side of a membrane to the other according to the reaction: creatine(out) + Na+(out) = creatine(in) + Na+(in).
Identifier: GO:0005309
Parent terms: is a creatine transmembrane transporter activity; is a monocarboxylate:sodium symporter activity
